Organism: Drosophila melanogaster
Source: Gene Ontology annotations
Aspect: molecular function
Evidence codes: ISS sequence or structural similarity

Genes annotated directly (2):
- Bhmt: enables, ISS
- CG10621 (uncharacterized protein): enables, ISS

GO term: S-methylmethionine-homocysteine S-methyltransferase activity
Catalysis of the reaction: S-methyl-L-methionine + L-homocysteine = 2 L-methionine + H+.
Identifier: GO:0061627
Parent terms: is a S-methyltransferase activity
